serine protease inhibitor complex (GO:0097180)
Mus musculus, miEAA, GO Annotations indirect mature

microRNAs (33):
- mmu-miR-340-5p
- mmu-miR-875-3p
- mmu-miR-344e-3p
- mmu-miR-329-3p
- mmu-miR-466m-3p
- mmu-miR-124-3p
- mmu-miR-30d-5p
- mmu-miR-325-3p
- mmu-miR-362-3p
- mmu-miR-30e-5p
- mmu-miR-1192
- mmu-miR-543-3p
- mmu-miR-298-5p
- mmu-miR-30a-5p
- mmu-miR-30b-5p
- mmu-miR-410-3p
- mmu-miR-320-3p
- mmu-miR-466i-3p
- mmu-miR-599
- mmu-miR-384-5p
- mmu-miR-1970
- mmu-miR-759
- mmu-miR-125b-2-3p
- mmu-miR-466o-3p
- mmu-miR-3470b
- mmu-miR-466f-3p
- mmu-miR-1943-5p
- mmu-miR-495-3p
- mmu-miR-9-5p
- mmu-miR-344d-3p
- mmu-miR-224-5p
- mmu-miR-1894-3p
- mmu-miR-30c-5p
